Gene-disease associations from all sources, text mining included, DisGeNET
Organism: Homo sapiens
Each line gives the genes, then the name.

BCR, CD34, JAK2 -> Myeloid Metaplasia
GATA1 -> Myeloid Proliferations Associated with Down Syndrome
PDGFRA -> Myeloid and/or lymphoid neoplasm associated with platelet derived growth factor receptor alpha rearrangement
ZFP36, FLT3, TLR4, POFUT1, MIR155 -> Myeloid hyperplasia
GATA1, RUNX1T1, CBFB, KCNJ5, CIR1 -> Myeloid leukemia associated with Down Syndrome
PDGFRB -> Myeloid neoplasm with beta-type platelet-derived growth factor receptor gene rearrangement
PCM1, FLT3, JAK2, PDGFRA -> Myeloid/Lymphoid Neoplasms with Eosinophilia and Rearrangement of PDGFRA, PDGFRB, or FGFR1, or with PCM1-JAK2
POMC, AR, MEN1 -> Myelolipoma of adrenal gland
ADCYAP1, ALB, IL6, MZB1 -> Myeloma kidney
CSF2, LAMC2, AZIN2, GADL1 -> Myelomalacia
MPO, CALR, DECR1, EPX -> Myeloperoxidase Deficiency
GFAP -> Myeloschisis
SMAD4, IL1RN, NT5E -> Myhre syndrome
GRB2, LOX, TBX5, TTR, ARSH -> Myocardial Disorder
CXCL8, PAPPA, PLAU -> Myocardial Preinfarction Syndrome
VPS51, CAD, MIR645 -> Myocardial bridging
FKTN, LAMP2, TRIM37, PPA2, JPH2 -> Myocardial fibrosis
ACE -> Myocardial infarction with nonobstructive coronary arteries
SERPINA5 -> Myocardial reinfarction
MIR155 -> Myocarditis due to infectious agent
GOSR2 -> Myoclonic Cerebellar Dyssynergia
CACNB4, GABRA1, JRK, EFHC1 -> Myoclonic Epilepsy, Adolescent
CACNB4, GABRA1, JRK, EFHC1 -> Myoclonic Epilepsy, Juvenile, 1
KCNB1, SLC2A1 -> Myoclonic absences
RMND1 -> Myoclonic disorder
MECP2 -> Myoclonus Simplex
MECP2 -> Myoclonus, Intention
MECP2 -> Myoclonus, Lower Extremity
MECP2 -> Myoclonus, Nocturnal
MECP2 -> Myoclonus, Oculopalatal
MECP2 -> Myoclonus, Palatal
MECP2 -> Myoclonus, Segmental
MECP2 -> Myoclonus, Upper Extremity
NGF, NTRK1, BDNF, MAPK8, PTGS2 -> Myofascial Pain Syndromes
PRKAG2, GTPBP3 -> Myofiber disarray
MIR2052HG -> Myoglobin measurement
MB -> Myoglobinaemia
LPIN1 -> Myoglobinuria, Acute Recurrent, Autosomal Recessive
COX1, COQ2 -> Myoglobinuria, Recurrent
KCNA1 -> Myokymia 1
